Gene list: wnt5a
Species: Homo sapiens
Database: Harmonizome dataset GeneRIF Biological Term Annotations
Description: wingless-type MMTV integration site family, member 5A. The WNT gene family consists of structurally related genes which encode secreted signaling proteins. These proteins have been implicated in oncogenesis and in several developmental processes, including regulation of cell fate and patterning during embryogenesis. This gene encodes a member of the WNT family that signals through both the canonical and non-canonical WNT pathways. This protein is a ligand for the seven transmembrane receptor frizzled-5 and the tyrosine kinase orphan receptor 2. This protein plays an essential role in regulating developmental pathways during embryogenesis. This protein may also play a role in oncogenesis. Mutations in this gene are the cause of autosomal dominant Robinow syndrome. Alternate splicing results in multiple transcript variants. [provided by RefSeq, Jan 2012] (NCBI Entrez Gene Database, 7474)
Set type: biological term
Association: gene-biological term associations from literature-supported statements describing functions of genes
Measurement: association by literature curation

Genes (76):
ABCG2, AKT1, APC, ARRB2, BCL6, BMI1, BMP4, BMP6, BRAF, CACNA2D3, CALM3, CASR, CCL2, CCN1, CDC42, CDH1, CSNK1A1, CSRP1, CTNNB1, CTSE, CUX1, CXCL12, CXCR4, DAAM1, DKK1,
DVL2, FLNA, FLT1, FLT4, FRZB, FZD2, FZD5, GLRX, GPC6, HSP90AA1, IHH, IL1B, KL, LRP1, MAPK8, MCAM, MIR26A1, MMP14, NFATC1, NFATC2, NFKB1, NKX3-2, PAX2, PRKAR1A, PRKCA,
PRKCD, PRM2, PROM1, PROX1, RHOA, ROR2, S100P, SDC1, SDC4, SFRP2, SFRP4, SFRP5, SMARCD3, SNAI1, TLR2, TLR3, TLR4, WIF1, WNT11, WNT3A, WNT4, WNT5A, WNT5B, WNT7A, WNT9B,
YES1
